Organism: Homo sapiens
Source: ChEA3, ReMap ChIP-seq library
Content: genes near the strongest ChIP-seq peaks of the factor, merged over experiments

Putative targets (1454):
H4C5, H2AC7, H2BC7, H3C4, H2BC8, H2AC8, MT-TG, MT-ND3, MT-TR, MT-CO3, MT-ND4L, MT-ND4, MT-ATP6, MT-ATP8, MT-TK, MT-CO2, MT-TD, MT-TS1, MT-CO1, MT-TY, MT-TC, MT-TN, MT-TA, MT-TW, MT-TH,
MT-TS2, H3C2, MT-TL2, MT-ND2, MT-ND5, MT-TM, MT-TQ, MT-TI, MT-ND1, MT-TL1, H4C2, H2AC4, H3C6, H4C4, MT-RNR2, MT-TV, H4C12, MT-ND6, H2BC15, MT-TE, MT-CYB, NEMP1, H2AC15, H1-3, NAB2,
MT-RNR1, MT-TF, H4C1, MT-TT, MT-TP, H3C1, SHC1, CKS1B, H4C6, H4C11, MIR4258, H4C7, H3C7, H2BC3, H2BC9, H2BC14, H2AC14, H1-5, H2AC16, H1-1, H3C3, H3C10, MALAT1, PPP1R14B, H2AC13,
PYGO2, H2BC13, H3C11, MIDN, CIRBP, FLAD1, PLCB3, CREB3L4, CARS2, SLC39A1, H4C13, ING1, FKBP2, H4C9, MIR6737, H2BC6, H2BC12, H2AC12, MIR3143, ANXA2R, GPR137, H2AC11, H2BC11, JTB, BORCS6,
DLGAP1-AS2, FOSB, CRTC2, SCO2, FOSL1, CCDC85B, TYMP, ATP5F1D, AURKB, NEK8, TLCD1, ZNHIT2, FIBP, UBC, MIR5188, MRPL49, FAU, TM7SF2, JUNB, SNORD4B, SNORD42A, CIMAP1B, CIRBP-AS1, H3C8, TMEM107,
RHOF, SNORD4A, PBXIP1, HSP90AB1, LINC01089, SNORD118, H2BC10, SETD1B, DLGAP1-AS1, SNORD42B, C12orf57, RNU7-1, VAMP2, VEGFB, RPL23A, ERCC1, HNRNPF, LENEP, MIR6088, CSKMT, SNORA57, PER1, C11orf98, MIR5684, SNORD3J,
LINC00324, RAB34, MIR4647, SERTAD3, MIR6751, PTPN6, TUSC2, CCDC9, H1-2, CLCF1, CALR, CBARP, BAD, UQCC3, ACTB, RNU6-1238P, PRDX2, MIR6515, CCDC106, LBHD1, DNAJC4, ATN1, RAD23A, HYAL2, CNPY4,
TAF6, ZNF581, ZNF580, CTSW, INTS5, PTP4A2, SYVN1, GABARAP, SLC35B2, PHF23, RAB13, SNORA70, H2BC5, FARSA, TRAF4, LINC01816, LINC01004, PPM1N, KMT2E, RASSF1-AS1, KMT2E-AS1, PLK3, SERTAD1, TRPT1, DYNLT4,
NUDT22, UBXN1, MCM7, ESYT1, ZC3H10, AP4M1, GANAB, MBLAC1, MIR4754, BTBD19, DVL2, TRABD2A, RPS5, HMGN4, RPL41, MOGS, H1-4, RNU6-927P, TBC1D10C, HEXIM2, TMSB10, FARSA-AS1, EEF1G, ZFP36, EFEMP2,
WBP1, MIR4530, RNASEH2A, FAM174C, GADD45GIP1, RN7SL2, H3C12, H2AC17, RASSF1, RPL10, NCAPH2, PIDD1, RPLP2, ZMYND10-AS1, MSL1, H2BC17, PLEKHG2, ZNF784, KCNK4, ZNF837, INO80B-WBP1, INO80B, PRR7-AS1, PRR7, C11orf68,
LMF2, DRAP1, ENO2, MPDU1, ZBTB7B, HNRNPL, CD68, SNORA48, SNORA52, FAM174B, SNORD10, SNORA67, ESRRA, EIF4A1, HYAL1, TAFAZZIN, ELP5, CHMP4A, TUT1, MIR6883, H4C8, DNASE1L1, MIR6747, CD72, MDP1,
PLP2, TRIM28, BBC3, CTDNEP1, STK40, IER2, RN7SL525P, STX10, SIT1, RTN2, SET, BEST4, RN7SKP239, CATSPERZ, SLC25A22, MRPL53, HSD17B1, MIR106B, MIR93, NR1D1, RPS27, COASY, MIR25, CCDC107, SEPTIN1,
PANO1, ZNF48, ZNF217, MIR6807, CHMP2A, RNF225, FTL, DENND4B, U2AF2, PROCA1, HEXIM1, INAFM1, TSSK4, MIR4638, TRIM41, EMD, SNORD95, ZBTB35, PKN3, TRIP6, MIR6875, SOX15, UBE2M, MZF1-AS1, MTA2,
TRMT112, PRDX5, SNORD96A, BCL3, TAF6L, MIR5695, MLX, LRRN4CL, SRRT, ZBTB45, COPS6, TPI1, MIR6782, CARNS1, BCKDK, IRF2BP2, MIR23A, LINC00899, SYCE2, HYAL3, NAA80, MIR27A, CATSPERH, MIR425, NDUFAF3,
MIR191, VPS51, PNPLA2, CD63, PCBP1-AS1, MIR24-2, ROM1, RACK1, RHOT2, EML3, LINC02560, ATXN7L3, TFAP4, MIR152, RN7SL3, WDR90, CYB5D1, PPP1CA, LRRC23, PMEL, CDK2, COPZ2, PIGO, TMEM88, DALRD3,
RAB5B, PRICKLE3, ZMYND10, AHNAK, MIR1908, ZNF584, MIR21, MIR3189, RNU7-26P, NEMF, MGAT4B, NANOS3, SNORD38A, TRIM7, VKORC1, PRR34-AS1, TNFSF9, MIRLET7BHG, UNC45A, TMEM179B, SQSTM1, NAGLU, DAND5, B3GAT3, MYL6B,
PRR34, TMEM230, CFL1, SNORD46, PSMC3IP, MIR3190, KLHDC7B, ID3, POLR2G, SNORD55, POLD4, FLNA, RPS6KB2, SAPCD2, ZNF771, DAD1, STOML2, MAGIX, TM9SF1, H2AX, MIR1282, RPS8, HCG11, GLB1L, STK16,
ERF, RNF181, ABCB6, NFKBIE, MIR324, TMEM134, PFN1, STUB1, RHBDL1, UAP1L1, RNU2-23P, MIR6748, PTMA, SPSB2, KLF16, HDDC3, CIC, CLIP1, ANKZF1, RTKN, ATG9A, FLT3LG, CEND1, DUSP12, ENO3,
COQ5, MIR200CHG, GDF15, MYL11, RNF10, MNT, MYL6, HYPK, MKNK2, TTC31, SPAG7, YWHAG, MAF1, MAN1B1-DT, SENP3-EIF4A1, LMNB1, TMEM223, TFAP2A, LGALS1, MAN1B1, LMNB1-DT, CDKN1B, VASP, CCDC142, GPS2,
HNRNPA1, RNU5E-6P, CBX5, UBTF, PPP1R3E, NOXO1, GFER, MIR6514, MIR200C, WDR6, TBC1D10B, PTPRCAP, ARHGAP17, MLLT11, JMJD8, SENP3, ZNF3, USP39, RPS6KB2-AS1, RN7SL385P, IRF3, TMEM150A, VAMP5, APOLD1, SERTAD2,
LSM4, CYB561D2, BCL2L12, CORO1B, SERINC4, CEP95, CDKN2C, SYNGR3, C2CD2L, MIR141, NBPF1, DCAF11, MIR6864, FAF1, FAM167B, ZNF487, NPRL2, PDXP, ZNF692, DBN1, MIR6865, NR4A2, PA2G4, BCL2L2-PABPN1, LRRC25,
RNU6-450P, HOMEZ, SCARNA2, NRL, RDH5, USP5, CDCA3, SNHG1, SLC3A2, RNU5D-1, RNU6-502P, NEAT1, SNORD25, FANCG, C1orf56, MIR4750, PMAIP1, SNORD26, NQO2, ABCA7, LINC01011, DLG4, BCL2L2, IFRD2, KIF2C,
CYC1, SNORD27, FERMT3, ZNF865, SNORD28, ZNF688, WDR97, PRSS53, UBE2Z, ZFPL1, TUBA4B, DDX5, SMG9, MYNN, UBA3, SNORD30, CDCA5, SDF2L1, GASAL1, KAT8, UFSP1, SNORD22, TBL3, SHARPIN, ZNF213-AS1,
BABAM1, LCK, HMBS, TBC1D17, ID1, PIH1D1, PCNA, ABHD14A-ACY1, MUS81, CABP4, GPR152, TRAF2, NOL3, CDS2, PNKP, LINC01962, NEDD8-MDP1, GMPR2, AKT1S1, NEDD8, ZNF213, ALDH16A1, MBNL1-AS1, AIP, ANKLE1,
PCBP4, MBNL1, RNU5A-1, USHBP1, EIF5A, TRIM52, TRIM52-AS1, TFAP2A-AS1, GPR15, MIR5047, GSK3A, ACTRT3, LSM10, GDF11, RPL13A, NFE2L1, ARHGAP45, ARL6IP5, GALE, TMEM167B, MRPL34, MIR3064, PFAS, MIR1244-1, HSF4,
RN7SL22P, ZNF598, MIR301B, NPW, ATP6V0E1, RNA5SP473, CTC1, PRR14, DOK1, MIR130B, WDR24, MIR612, ZNF497, WDR74, RNU2-2, IPO4, CDKN2D, LTN1, CASC3, FADS1, ZBTB3, EEF2K, PRMT1, PARP16, ITPRIPL1,
TRADD, DDIT4, NEURL4, FBXL8, ITGA7, BLOC1S1, CNN2, ACY1, ABHD14B, MATCAP1, SERPINE1, C2orf68, RNU5F-1, SLC12A9-AS1, P4HB, RN7SL560P, ABHD17A, TNFSF13, MAZ, MIR5689HG, FBRS, ORAI2, MIR3193, PRX, MIR4479,
KRI1, SKIDA1, KDM6B, FIZ1, ABHD14A, LINC00518, PDCD4-AS1, MIR4736, RNF151, ATP5MC1, ISG15, JADE2, DHX30, MLLT10, DDIT4-AS1, HES4, ZNF689, PDCD4, BAX, POLG2, ZNF764, DNMT1, USP21, S1PR2, ACADVL,
SNORD32A, MIR3188, PPP1R35, CA9, RN7SL219P, ARHGAP9, MIR6758, MIR616, DDIT3, AGRN, PMVK, TOB2, LAMTOR4, TMEM234, FBXO5, SLC25A11, EDF1, MBD6, ARHGDIA, MIR8085, NOL12, EPS15, MAD2L1BP, TAPBPL, CD27-AS1,
PRCC, CCM2, JUND, SNORA78, SLC7A6, PPM1M, LOXL3, IMPDH2, MRPL4, SNHG30, SNORD33, SNHG9, RNF167, TIFA, EIF3I, RPS2, GTPBP2, MRPL24, GPAA1, CRACR2B, MIR4322, RCCD1, PCOLCE-AS1, RNU5B-1, HIVEP2,
SNORD34, TMSB4X, ALPK1, RN7SL466P, MCRIP2, SCARNA12, SNORD7, TUBG1, SNORD35A, PCOLCE, MIR1229, LMNA, LINC01058, TERC, MIRLET7G, LYPLA2, ZNF627, ARRDC3-AS1, RPL36AL, RNA5SP474, ZCWPW1, MGAT2, ARRDC3, RNU5E-4P, ELOF1,
MEPCE, ZNF524, ABHD4, AP2B1, METTL26, JADE1, RPS16, EEIG1, DPAGT1, PRRT2, LNPEP, CLDN7, OGDH, RETREG3, ZNF785, LINC02332, RNU6-2, PEX12, ARID1A, WDFY1, IGF2BP3, PPOX, NUDT4, SAMD1, SUPT5H,
USP3, LRCH4, MED29, C19orf53, MEX3A, KLHDC4, SGCA, MAP3K8, PAF1, TMEM259, PCK2, CAP1, ATP5F1B, SOX4, RPL27, VCP, DDA1, WEE1, ELL3, AGBL5-AS1, NEK7, BLVRB, MIR142, PIM1, CDC73,
RNU5E-1, ARHGEF39, GYS1, CD27, DPM2, AUP1, MIR6847, DCAKD, RUVBL2, PDLIM7, ATF6, ANGPTL6, CDC42SE1, ORC1, MOB1A, SNORD59A, HES7, PRPF38A, TMUB2, GLRX2, MYCBP2, ZSCAN16, PRRT3, SOX12, SERF2,
DIPK1A, GABPB2, HTRA2, UFC1, FBXO24, ZNF205, ASB16-AS1, SNORA64, PRRT3-AS1, ZSCAN16-AS1, THAP9, SPTBN4, IFI30, ABHD8, THAP9-AS1, PPAN-P2RY11, RN7SL513P, TMEM151B, MIR5689, AGBL5-IT1, PPAN, SUOX, TWF2, PLA2G15, CUEDC2,
SEC31A, LYSMD1, NMT1, TRAPPC3, SWAP70, MEF2D, ZNF646, PPTC7, MAP7D1, EXOSC4, NXF1, PAGR1, SERPINB9P1, ZNF668, MIR4505, ATG16L2, SNORA80C, POLR3GL, ANKRD34A, OST4, MAP3K5, C19orf67, MIR4645, PGPEP1, PITPNC1,
SNORA10, MIR6752, CCDC116, PCF11, CDT1, ALYREF, RNU6-384P, NECAB3, MYO1C, RWDD2B, SLC12A6, TMOD4, TOR4A, ANTKMT, PPP4C, NR2F6, MIF4GD, LIX1L, KCNN4, MIR3960, PCBP2, ANAPC11, FBXL16, PNRC2, CDK9,
BCAS4, SNORD105, SNRPD2, SETD5, QPCTL, PPP1R9B, PABPN1, MIR146B, ACAP1, CHASERR, CLIC4, RN7SL541P, IER5, B4GALT3, MIR181C, XBP1, GTF3C2, MAFK, MIDEAS, POLR2K, PTPN12, NCAPH, LINC01220, ZNF672, CLIP1-AS1,
MIR181D, AP1M2, RPS29, SLC38A2, ENTPD2, SMARCC1, CAPZA1, BTF3L4, TXNDC12, MRI1, PIP5KL1, LRR1, RPS11, GMIP, SEMA3B-AS1, MDS2, SCYL1, SP1, SAP25, SEMA3B, SNHG15, METRN, GNG3, CHD2, RPL28,
CBX3, DQX1, RN7SL126P, ARF6, TSPOAP1, P4HA1, EXOC3L1, GATD1, NHERF2, SLC29A1, ALDOA, TMEM238, MRPL44, ZBTB6, RUBCN, MIR3652, MOSPD3, HSP90B1, CSE1L, PHB2, RASSF3, SNORA24B, SCIMP, THUMPD3-AS1, IL23A,
PAN2, BTG2, BTG2-DT, CSE1L-DT, ST7L, ARPC5, UBE2E1-AS1, HNRNPA2B1, ATOSB, MLEC, EMG1, MDM4, UBE2E1, MAN2A2, ST6GALNAC4, MPV17L2, ESRP2, GGA3, ZNF789, COX14, RGL1, MZF1, ACTL10, CC2D1B, STX5,
RAPGEF1, MRPS7, CCDC69, YY1, BAZ2A, B3GNT9, PDE4A, HMGA1P4, LINC01730, TINF2, LBX2-AS1, E2F1, SPATA24, MHENCR, TXNDC12-AS1, NPB, PCBP1, LBX2, FOS, TRIO, SNORD105B, WNK1, YDJC, CRELD1, RNU6-710P,
EXTL2, LZIC, GMEB2, SPAG5-AS1, NMNAT1, SLC30A7, SYP-AS1, RNU2-4P, DNAJC21, SYF2, SDE2, TMEM115, EDEM1, ATP13A1, RNU6-1262P, MIR6872, ALDOC, GPR19, SIPA1, SHBG, PIEZO1, RNU1-108P, SPAG5, SBNO1, MIR8072,
PLCG2, RN7SL600P, BNIPL, FBXO43, HAGHL, RPRD2, CCDC78, NOP10, APEX1, RFC2, RN7SL473P, FPGS, CD109, PIP4P1, SNORA9, OSGEP, GALT, KCTD20, ALOXE3, RNU2-52P, RAB8A, PXT1, CFLAR, SIGMAR1, NUTM1,
FAM89B, C5AR1, RC3H2, RNU4-27P, DOK3, ADAMTSL4-AS1, LINC00910, KPNB1, CHD3, PRR13, RUNDC1, DUSP22, MIR3175, PTGES3L-AARSD1, BSCL2, MIR548C, LTC4S, P4HTM, SPAG1, VPS11, FXR2, KIF22, MIR4658, CNPY2, PTGES3L,
ZFP36L1, MIR5088, BACC1, SH2D3C, TRIM47, SNORD35B, STIP1, LINC00881, PLCD3, MIR4680, UVRAG, ZKSCAN8, NAA38, MIR6805, GNB3, UBE2C, POFUT4, EHBP1L1, MCL1, PLEC, ZNF394, VAMP1, ZSWIM4, SPEN, MTHFD2,
PPRC1, ZNRD2, ZNRD2-DT, CASC19, LSMEM2, MARCKSL1, PCGF1, FMC1-LUC7L2, SOD2-OT1, MIR4690, E2F4, CDC20, PRPF40A, KIAA2013, ZNF592, CS, ISG20L2, PSD, SSH1, ARL6IP6, YBX2, ECH1, SNRNP35, NDUFB10, HMGB2,
RN7SKP50, RNASEK-C17orf49, RILPL2, CCDC32, TPM4, PRC1-AS1, TNFRSF1A, RN7SL391P, EMILIN1, OGFOD2, IFI35, IRF1, DEDD, HSPB1, MIR1199, AP1S1, ATP5IF1, TMPO, PSMD12, CDC37, DIDO1, FYTTD1, APRT, MARCHF9, LINC02453,
MBD2, NLRC5, RNASEK, PRKACA, GID8, PIM3, METTL25B, ALOX12-AS1, P2RY11, MVP, NRSN2, CCDC88B, RNU6-230P, MIR6734, LINC02574, KMT5A, ELOVL1, KCTD2, TOPORS, LATS1, NABP1, TOP1, VCL, LINC02029, ACAT2,
H2AC6, IL40, RBM47, MIR195, BORCS5, LOH12CR2, RN7SL262P, CDK4, ACP5, CTNNBIP1, GPD1, SAE1, TRAFD1, ST6GALNAC6, TTC9C, ACBD4, MIR661, MIR1181, BMP2K, LUC7L2, SEPTIN7, MIR497, RN7SL619P, AGBL5, HNRNPUL2-BSCL2,
H2BC4, ACTN4, HNRNPUL2, RPUSD2, NBEAL2, DAO, MGAT1, SERPINB6, ZC3H4, TRAPPC14, F12, SYP, SLFN14, SEPTIN7-DT, A1BG, GRK5, PROB1, TMPO-AS1, C20orf144, ACHE, PCYT2, MIR378F, TRAF3, MISP3, SFXN3,
RNU6-362P, PDZD7, NAA25, CLIP2, TLX2, EZR, SP7, ETV6, GCDH, ARHGAP4, RNU6-118P, E2F2, MIR4489, NTMT1, BCAT1, BMPR1A, IGFLR1, PNP, NRSN2-AS1, TZMP1, NAA10, THAP11, PITHD1, FOXK2, G3BP1,
MYC, ELOA-AS1, RNU6-563P, RN7SL328P, ATP6AP1, LINC01843, VAMP8, POLR2E, GGCX, MIR497HG, SNHG26, PIGS, DNAJC8, FLYWCH2, FITM1, CHCHD1, GABPB1-AS1, RPL26, LINC00184, ATP5MF, CDC25B, MSC, VIM, CENPB, GRK5-IT1,
GABPB1-IT1, ATP5MF-PTCD1, SOCS3, PKM, PTCD1, NF1, AVPI1, HNRNPA3, SLC2A4, MIR212, MIR132, HIC1, RAI1, RN7SKP269, GABPB1, SNORA37, FMC1, NT5C, ZKSCAN5, TMED7-TICAM2, TBX6, ZNF821, MIR4444-1, NKIRAS2, EZR-AS1,
ZC3HAV1, MIR6821, DENND3, KLF6, SLC27A5, MIR4733, RNU6-481P, RNU1-52P, RNU6-497P, IL12RB1, FBXL18, DNAAF2, MANSC1, TMEM131L, CAMTA2, PSENEN, CDC27, ATL1, VIM-AS1, SNORA74B, GAPDH, RNVU1-34, SLC25A19, LINC01855, U2AF1L4,
EIF2B4, SNX17, SAMD10, CCDC12, SMARCC2, TUBA1B, TSPOAP1-AS1, CYB5R3, TIAL1, FSCN1, MATR3, CKS2, DCDC2B, SIL1, RINL, MIR7155, ZNF512B, HM13-AS1, WFIKKN1, INTS6, NUDT13, CD151, SNORD93, MIR3153, MAST3,
CLDND1, SLC7A11, AGFG1, EPM2AIP1, ELAPOR1, FBXL15, INTS6-AS1, MLH1, NUTF2, CCDC57, HMMR, NUDCD2, RSPH9, SNORA74A, PIK3C2B, REXO1, SNORA74D, SNHG4, ATRIP, CASP8, PRCD, STARD10, ATOX1, BUB3, USP16,
C10orf95-AS1, RN7SL573P, SCNM1, PIK3AP1, CFAP276, TIPE2, CASC11, CNR2, DPM3, GLYCTK, RPL3L, TAF13, STK32C, GEMIN7, AGAP2, CPEB2, MARK4, KAZALD1, DPP7, NFE2, SLC35G2, ARAP1, TMF1, GSTP1, COPZ1,
PRP4K, LRRC27, TMC6, RABGAP1L

Transcription factor: GTF2B (general transcription factor IIB)
